# ZFP2 (ZFP2 zinc finger protein)

Organism: Homo sapiens
Source: ChEA3 tissue library, retina
Content: genes co-expressed with the factor in samples of this tissue

Co-expressed genes (300):
ZNF454, ZFP37, ZNF502, ZNF879, ZNF214, AASDH, ZNF596, THAP9, ZNF189, EFCAB7, ZKSCAN7, TTC23L, SCYL3, OSGEPL1, RP11-611L7.2, SSBP2, MAEL, ZNF10, RP11-562I5.1, LZTFL1, EPM2A, ZNF660, TDRD6, ZBTB10, FZD3,
KLHL7, CARF, CRBN, TPTE2P5, METTL14, ZNF140, RP11-3B12.4, DYNC2LI1, GTF2IRD2B, ERMARD, QTMAN, RP11-553K23.2, RP11-213G2.3, ZNF572, RMND5A, RFX3, TRAPPC11, RCHY1, CSRNP3, CYP7B1, B3GALT1, RPL12P30, PGBD4P3, ZBED8L, PCDHB3,
ZSCAN21, TRDMT1, CTAGE3P, PPIEL, RP4-777O23.3, NAT8, ZBTB37, PLAG1, SECISBP2, SATB1, NSUN7, UBXN10, PURG, ZBED8, BBIP1, ZNF197, ZNF438, AUH, FAM184A, LAMTOR3, SEPSECS, PLEKHA7, N4BP2L2, RGS22, TRIM13,
BKGD, ZNF292, ADGRL3, ELMOD2, NPY1R, REPS1, PKMP3, PCM1, LRRTM3, CTNNA3, SULT1C4, RP11-488L18.6, MEIS1, ANKRD20A2P, ZSCAN26, PHIP, CDH12P2, AKAP7, PDIK1L, RASA4CP, SENP7, TOP2B, TMEM168, CBR4, AC125232.1,
RP11-694I15.7, ZMYM2, GIN1, CNOT6L, RP4-635E18.9, PABPC1P7, ACRBP, ZFYVE16, C9orf72, THAP2, ADAM1B, RSBN1, ATF7IP, ZNF354C, ARMC8, BHLHE22, SETDB2, ZC3H10, ZNF385D, P2RY12, NR2E1, SCRN3, LRRC7, USP6NL, MPPED2,
P2RY1, NBEA, CASD1, ACVR2A, CHD7, CREB1, GLUD1P2, RP11-159H10.1, TET1, TRAM1L1, FOXP2, ZNF138, PEX1, ARMH1, CCDC191, ADGRL2, NEUROG2, PROKR1, SP4, ZNF678, C1QTNF3-AMACR, CRIP3, PAG1, FBXO3, MRPS31P5,
GPM6A, STOX2, ZNF704, RP11-524C21.1, GLCCI1, TPTE2P1, KBTBD6, ZBTB41, MATCAP2, ALMS1P1, N4BP2, CYP2C8, BAZ2B, MATR3, BTNL2, SAMTOR, PTPRG, GXYLT1P3, FAM110B, RP11-203L2.3, CLASP2, WDR5B, EPC1, CNTNAP3P1, ZSCAN31,
SRSF12, ST6GALNAC3, CBLB, KIAA1958, KMT5B, SCTR, CTD-2517O10.5, SLCO5A1, GTF2I, PCDHB4, CEP68, RP4-665N4.4, FRMD4B, CXXC4, TAFA2, ANGPTL1, WDR33, THSD7A, ZNF250, TTLL7, KANSL1L, MAP4K3, COL6A6, RPL21P54, FANCF,
MAB21L1, RORB, PTPN4, TTC21B, ADGRB3, ASPRV1, PDCL3P4, CAPN7, SEC22A, LGR4, CTD-2195M15.1, VPS54, ZFP62, KBTBD7, TRMT10B, ZMYM5, KIF27, ZNF518A, AMER2, RP11-342L8.2, RASGEF1B, TRIM60P18, SLC25A27, PAPOLG, ZNF12,
LCORL, RP3-382I10.3, FRYL, NR2C1, WBP11P1, RSPH4A, ZNF608, RPL5P30, ZNF658, ST8SIA4, PTPRZ1, RP1-97D16.1, PGAP1, IL17RB, ZNF501, ZNF713, STON1, RP11-183E9.2, VPS50, MASP2, CCDC174, LCA5, CCDC121, ENKUR, ZNF84,
POU2F1, HDAC9, RBM48, PTPRQ, AK3P3, PPM1L, ST13P20, HFM1, MED28P8, ZNF789, BEND5, RP11-168A11.4, PABIR1, ZNF484, CD207, NRARP, CR848007.2, LHX9, SUGT1P3, ANKRD46, PRDM13, JMY, GAS1, ZBED5, ZNF721,
ZNF141, RP11-467H10.1, RP11-195B21.3, C11orf87, SORCS1, ILDR2, RP3-465N24.5, GS1-304P7.2, ELP4, SNCAIP, STXBP5L, KCNA3, SPINK7, RCOR3, ZNF22, PCMTD1, RP11-480N24.4, COA5, GDPD4, EPHX2, TNKS, ECT2L, GS1-304P7.1, ZNF3, ANKRD26P4
